ILEOCECUM
Homo sapiens, Enrichr library TISSUES Experimental 2025

Set type: genes or proteins expressed in a tissue or cell type
Resource: https://tissues.jensenlab.org/Search

Genes (1224):
A2M AAAS ABCA12 ABCA9 ABCC2 ABCC3 ABCF1 ABCG4 ABI3 ACAP3 ACBD3 ACBD7 ACO2 ACOT6 ACP5 ACTL6A ACTR2 ADAD1 ADAD2 ADAM19 ADAM28 ADAM29 ADAM30 ADAMTS1 ADAMTSL5
ADCY7 ADGRB3 ADGRE2 ADGRE5 ADGRF4 ADGRG3 ADGRG4 ADTRP AGBL1 AGBL2 AIM2 AKAIN1 AKNA AKR1C3 AKT2 ALDH1B1 ALLC ALOXE3 ALYREF AMDHD1 AMZ1 ANAPC15 ANAPC16 ANAPC2 ANGPTL4
ANKRD11 ANKRD13A ANKRD13D ANKRD20A1 ANKRD30A ANKRD33B ANKRD34B ANKRD34C ANP32B ANXA9 AOC2 AP1G1 AP1G2 AP3D1 AP3M1 APBA1 APBB1IP APH1A API5 APLP2 APOBEC3C APOBR APOL5 AQP11 AQP9
ARAF ARHGAP25 ARHGAP39 ARHGAP5 ARHGEF28 ARIH2 ARL16 ARMH1 ARRB2 ARRDC3 ASIC2 ATF7 ATIC ATP1A4 ATP1B1 ATP1B4 ATP5F1A ATP5F1E ATP5MC1 ATP5ME ATP5MK ATP5PD ATP5PF ATP6V1F ATP6V1G2
ATXN3L B3GNT5 BABAM1 BAG2 BCKDHA BCL9L BDNF BEGAIN BEND4 BEST3 BET1L BIN2 BIRC7 BMP3 BMPR1B BPIFB6 BRINP2 BSG BTBD8 BTG1 C1QB C1QL2 C1QTNF2 C1R C1S
C2CD4B C4B CABP5 CACNA1E CACNG1 CALHM3 CALHM6 CALM2 CALML3 CAMK1G CAMTA2 CAND1 CARD8 CAV1 CAVIN1 CBLL1 CCDC12 CCDC124 CCDC141 CCDC15 CCDC172 CCDC6 CCDC69 CCDC89 CCKAR
CCL19 CCL20 CCL24 CCL3 CCNG2 CCNK CCNL2 CCR1 CCR9 CD19 CD1B CD22 CD27 CD37 CD3E CD5 CD79A CD79B CD96 CD99 CDC37 CDH17 CDH20 CDH26 CDH8
CDHR4 CDIPT CDK16 CDK9 CEBPD CEBPZOS CELSR3 CES5A CFAP161 CFAP299 CFAP47 CHCHD1 CHCHD2 CHD3 CHERP CHMP2A CHODL CHRNA1 CHRNA4 CHST8 CHTOP CIAO1 CIB1 CIB3 CIITA
CIMAP1B CKAP5 CKS1B CLDN20 CLDN4 CLDN6 CLDN7 CLDN9 CLEC10A CLEC12A CLEC18A CLEC4A CLN3 CLPP CLPSL2 CLPTM1 CMSS1 CMTM3 CMYA5 CNBD2 CNBP CNOT11 CNOT6L CNTD1 CNTF
COA3 COA6 COL22A1 COL25A1 COL5A1 COL6A3 COLEC10 COMMD7 COPG2 COQ10B CORO1A COX5A COX6A1 COXFA4 CPA5 CPPED1 CPSF1 CR2 CREB1 CRIP2 CRLF3 CSDC2 CSF2RA CSF3R CSNK1D
CSRNP3 CST3 CST9 CSTF1 CTNNA3 CTR9 CUX2 CXCL1 CXCL12 CXCL16 CXCL2 CXCL5 CXCR1 CYB561D2 CYRIA CYTH4 DACH2 DACT2 DAXX DAZAP1 DBNL DCAF13 DCAF8L1 DCC DCN
DCSTAMP DDA1 DDO DDR2 DDX41 DEFA5 DEFB121 DEFB131A DENND1C DENND2C DERL1 DES DIP2A DISP2 DISP3 DLX2 DMRTA1 DNAAF6 DNAH10 DNAI4 DNAJC13 DNASE1L1 DNM2 DOCK10 DOCK2
DPF2 DPPA2 DPYD DPYSL4 DQX1 DRAXIN DRC10 DRD2 DSTN DUSP5 DYNLL1 DYNLL2 DZANK1 ECHS1 EDA EDAR EDC4 EEF1D EEF2 EFCAB3 EFCAB6 EHMT1 EIF1 EIF2S3B EIF4A2
ELOVL5 ELP6 EMB EMC4 EMP3 EN1 ENHO ENTPD4 EPB41 EPCAM EPHA8 ERAL1 ERAP2 ERBIN ERCC5 ESR2 ETFRF1 ETS1 EVC2 EVI2B EVL EXD1 EXOC3 EXOC7 F7
FAM131C FAM133A FAM151A FAM186A FAM78B FANCA FARSA FAT3 FAU FBXW5 FCAR FCGR1A FCGR3B FCMR FCRL1 FCRLA FFAR2 FFAR3 FFAR4 FGF17 FGF7 FGF9 FGFBP2 FGL1 FGL2
FIS1 FKBP11 FKBP5 FLG2 FLNC FLOT1 FMNL1 FOXC2 FOXJ3 FRK FSCB FSD2 FSIP2 FSTL4 FTL FUCA1 FXYD4 FXYD5 GABARAP GABRA4 GABRB1 GALNT5 GANC GARIN1B GARIN4
GAS6 GATA4 GATAD1 GBA1 GBA2 GBX2 GCC2 GDF10 GFPT1 GFPT2 GGN GID8 GLI2 GLIPR1 GLIS1 GLOD5 GLYR1 GNB2 GNL2 GOLGA8A GOLIM4 GPA33 GPR137C GPR139 GPR150
GPR152 GPR171 GPR22 GPR3 GPR45 GPR63 GPR83 GPR88 GRM7 GSPT1 GSX1 GTF2H2C GTF3C3 GUCA1B GUCD1 GUCY1A2 GYS1 H1-1 H1-2 H1-3 H1-4 H2AC12 H3-3B H3-4 H3C13
H3C7 H4C7 HAP1 HAPLN4 HAUS7 HBA1 HBA2 HCN3 HCST HDGF HDX HEPH HERC1 HERPUD2 HESX1 HIGD1B HIGD2A HIP1R HLA-B HLA-C HLA-DMA HLA-DOA HLA-DOB HLA-DPA1 HLA-DQA1
HLA-DRB3 HLA-E HLA-G HMG20B HMGB1 HMGCR HNRNPA2B1 HNRNPH2 HNRNPK HNRNPLL HNRNPUL2 HOPX HOXD11 HSD11B1 HSPA1A HSPA1B HTR1E HTR4 HVCN1 HYAL2 IAH1 ICAM3 IDH2 IDS IFI27L2
IFI6 IFITM2 IFITM3 IFNE IFRD2 IGFBP4 IGFN1 IL10RA IL16 IL1B IL1RAPL1 IL1RN IL22RA1 IL2RB IL2RG IL36B IL6R ILF2 IMPDH2 INPP5D INSC INSRR INSYN2B IQSEC3 IRF2BP2
IRS4 IRX6 ISG20 ITGA4 ITGB2 ITGB3 ITGB3BP ITGB7 IVNS1ABP JADE2 JAK3 JAKMIP3 JPH3 JPH4 KANK4 KASH5 KCNA5 KCNG2 KCNIP1 KCNJ6 KCNN2 KCTD20 KDM3B KEL KHDC3L
KIAA1549 KIAA2012 KIF25 KIF2A KIF6 KIRREL1 KLF13 KLF3 KLHDC8A KLHL6 KLRG2 KMT2E KPNA7 KRT19 KRT24 KRT80 KRT81 KRTAP23-1 KRTAP8-1 KRTCAP2 KSR1 KXD1 LAIR1 LAMP5 LAMTOR2
LARP4B LCE3D LCE3E LCT LEKR1 LEMD1 LENEP LEPROTL1 LETMD1 LGALS4 LGI1 LGI3 LGR6 LGSN LILRA5 LILRA6 LILRB2 LIMA1 LIMD2 LKAAEAR1 LMAN2 LOC102723553 LPAR3 LPXN LRIT2
LRPPRC LRRC26 LRRC3 LRRC53 LRRC73 LTB LTF LUC7L LUM LY6E LY96 LYG2 LYPD2 LYPLA2 LYST M1AP MAB21L3 MAF1 MAGEB16 MAGEF1 MAN2B1 MAP3K11 MAP4K1 MARCHF2 MARCKSL1
MARK2 MCM5 MCTS1 MDC1 MED24 MEDAG MEGF11 MEI1 METTL21C METTL23 MFAP4 MGAT5B MGP MICAL3 MICOS10 MIDEAS MINK1 MKX MLIP MLXIP MMP26 MNAT1 MOB3A MORF4L2 MORN5
MPV17L MRAP MRFAP1 MRFAP1L1 MRGPRD MROH2A MRPL13 MRPL15 MRPL39 MRPL4 MRPL43 MRPL44 MRPL46 MRPL51 MRPS14 MRPS30 MS4A1 MS4A4A MS4A5 MSANTD1 MSMP MT1G MT1X MT2A MTA2
MTCH1 MTUS2 MUC15 MX1 MYBBP1A MYCBP MYOZ1 MZB1 NABP1 NACA NANOS1 NAT10 NDRG1 NDUFA3 NDUFA8 NDUFAF2 NDUFAF4 NDUFB11 NDUFB3 NDUFC1 NDUFS5 NDUFS7 NEK10 NELFB NELFCD
NELFE NEUROG2 NFIX NFKBIZ NHERF2 NID1 NKG7 NLRC5 NLRP13 NLRP7 NLRP9 NME2 NMI NNT NOBOX NOC2L NONO NOP16 NPIPA2 NPIPA5 NPIPA9 NPL NPM1 NPS NR1H2
NR4A1 NREP NSMCE2 NSUN2 NT5DC1 NT5DC2 NTRK1 NUB1 NUDC NUFIP2 NUMA1 NUP210L NUP214 NUP37 NUP54 NUP98 NUPR1 OAS2 ODAD1 ODAD3 OGFRL1 OLFML2B OLR1 OPRD1 OR10Q1
OR1K1 OR2D3 OR4C3 OR4X2 OR51G1 OR51M1 OR56B4 OR6P1 OR8K1 OR8U3 ORMDL2 OTOL1 OTP OVCH1 P2RX5 P2RY10 P2RY13 PABPC1 PABPC1L PABPN1 PADI3 PAF1 PAFAH1B1 PAQR9 PARP15
PARP2 PARVB PATL1 PCBP1 PCBP2 PCCA PCDHB11 PCDHB13 PCDHB5 PCGF3 PCID2 PCLAF PCNP PCNX1 PCOLCE PCSK7 PDE11A PDE4DIP PDLIM7 PDXP PEBP4 PET100 PFDN5 PHACTR3 PHEX
PHF23 PHGR1 PI3 PI4K2B PIAS3 PIEZO1 PIGR PIM3 PIWIL3 PKD2L1 PLA2G10 PLCG2 PLEKHA2 PLEKHD1 PLEKHO1 PLET1 PLVAP PLXND1 PNPLA2 PNRC2 POLD4 POLR2E POP5 POU2AF1 PPEF2
PPFIA2 PPIB PPIF PPIL2 PPP1R10 PPP1R12A PPP1R12C PPP1R14B PPP1R15B PPP1R18 PPP2R3C PQBP1 PRAME PRKACG PRKDC PRKX PRMT7 PRMT8 PROCR PRR30 PRR7 PRRG3 PRSS53 PSMB11 PSMB8
PSME3 PSME4 PSPC1 PTBP3 PTPRC PTPRCAP PURG PXDNL PYY QRFP QTMAN RAB12 RAB24 RAB2A RAB41 RAB43 RAB4B RAB5B RAB5IF RAB7A RAB8B RAET1E RALY RARRES2 RASGRP2
RASSF2 RBL2 RBM14-RBM4 RBM34 RBMX RCC2 REG1B REM2 RETSAT RGS2 RHBDD2 RHOB RIIAD1 RIMS2 RIPPLY2 RLN3 RNASE6 RNF17 RNF213 RNF34 RNF41 RNPC3 ROMO1 RPL10A RPL10L
RPL12 RPL22L1 RPL23 RPL26 RPL27 RPL28 RPL29 RPL31 RPL35 RPL35A RPL36 RPL36A RPL36AL RPL37 RPL37A RPL38 RPL5 RPL6 RPL7A RPL7L1 RPLP1 RPP21 RPS14 RPS18 RPS19
RPS25 RPS27 RPS29 RPS4X RPS7 RPS8 RPSA RRP7A RSPH14 RSPO3 RTF1 RTL4 RTL8C RTN3 RTN4 RTN4R RTP2 RTP5 RWDD3 RYR3 S100A12 S100A5 S100Z SAMD15 SAXO5
SBF1 SCARB2 SCN1A SCYL1 SDHAF2 SEC11A SEC14L3 SEL1L3 SELENBP1 SELENOV SELENOW SELL SEMA3E SENP7 SEPTIN8 SERF2 SERPINB9 SF3A2 SF3B2 SFTPB SFXN1 SH2B1 SH2D1B SH2D5 SIDT2
SIN3B SKIC8 SLAIN2 SLC15A3 SLC15A5 SLC20A1 SLC22A11 SLC22A25 SLC25A39 SLC25A40 SLC25A6 SLC34A2 SLC35A4 SLC35A5 SLC35F4 SLC44A2 SLC45A1 SLC4A9 SLC52A1 SLC66A3 SLC6A15 SLC6A17 SLC6A19 SLC6A20 SLC6A5
SLC71A1 SLC9C1 SLCO1A2 SLCO1B1 SLCO2B1 SLFN11 SLITRK2 SMARCA4 SMARCD2 SMG7 SMIM15 SMN2 SNURF SNX2 SOFU1 SOWAHB SP100 SP140L SP7 SPARCL1 SPATA17 SPDYC SPDYE3 SPINK6 SPINT1
SPSB3 SPX SREBF1 SREBF2 SRP14 SRPRA SRRM4 SS18L2 SSMEM1 ST6GALNAC1 STAC2 STAT6 STING1 STK17A STMN1 STMN3 STMN4 SULF1 SULT1A4 SUPT4H1 SURF4 SYK SYNM SYNPO2 SYPL2
SYS1 SYT17 SYT6 TAAR1 TACSTD2 TAF1L TAGAP TAGLN2 TAPBPL TBC1D10C TBC1D17 TBPL1 TBX20 TBX22 TCF7 TCL1A TCN1 TCP11X2 TDP2 TDRD12 TENM2 TENT2 TEP1 TESK1 TG
TGFB1 TGFBR2 TGIF1 TGM5 THOC3 THRAP3 THSD7B TIMM44 TIMM50 TIMP1 TIMP3 TLR2 TLR8 TM4SF5 TMA7 TMBIM1 TMBIM4 TMED4 TMEM121B TMEM126A TMEM135 TMEM14C TMEM167A TMEM167B TMEM17
TMEM176A TMEM179B TMEM182 TMEM190 TMEM207 TMEM225 TMEM233 TMEM256 TMEM26 TMEM266 TMEM273 TMEM33 TMEM35B TMEM50A TMEM54 TMEM59 TMEM63A TMEM74 TMIGD1 TMPRSS11B TMSB10 TNFAIP2 TNFSF18 TOMM7 TP53I13
TPM2 TPO TPP2 TPRG1L TPT1 TRA2A TRABD TRAK1 TRAM1L1 TRAP1 TRAPPC10 TRIB1 TRIM55 TRIM58 TRIM73 TRIP10 TRPM6 TSACC TSC22D1 TSC22D3 TSKS TSNAXIP1 TSPAN1 TTBK1 TTC17
TTLL6 TTYH3 TUBG1 TXNDC12 U2AF1L4 UBALD2 UBE2N UBE2QL1 UBP1 UBQLN2 UCN3 UCP3 UGT2A2 UGT2B10 UGT2B11 UGT2B28 UGT2B7 ULBP2 UMAD1 UNC5CL UNC93A UPF1 UQCC1 UQCR10 UQCRB
UQCRFS1 UQCRQ URI1 USF2 USP11 USP22 USP3 USP44 VAT1 VPS35 VPS52 VWA2 WDFY4 WDR33 WDR88 WNK1 WNT3A WNT7B WNT8A WNT9A XKR3 XRN2 YBX1 YBX3 YKT6
YPEL3 YPEL4 YY2 ZBP1 ZBTB38 ZBTB48 ZC3H18 ZC3HAV1 ZCCHC12 ZFHX4 ZFP91 ZMYND10 ZNF106 ZNF454 ZNF532 ZNF620 ZNF667 ZNF774 ZNF804A ZNF891 ZNF90 ZNHIT3 ZNRF3 ZYG11A
